# progressive familial heart block type IB

Organism: Rattus norvegicus
Source: Rat Genome Database disease ontology annotations
Evidence codes: ISO sequence orthology

A progressive familial heart block characterized by that has material basis in heterozygous mutation in the TRPM4 gene on chromosome 19q13.

Genes annotated directly (1):
- Trpm4 (transient receptor potential cation channel, subfamily M, member 4): ISO from CTD; ISO from OMIM; ISO from ClinVar PMID:16199547

Identifier: DOID:0111076
Synonyms: PFHB1B; PFHBIB; progressive familial heart block type 1B
Parent terms: is a autosomal dominant disease; is a Progressive Familial Heart Block Type I
